Organism: Homo sapiens
Source: Harmonizome dataset GO Biological Process Annotations 2023
Set type: biological process
Association: gene-biological process associations from curated gene annotations
Measurement: association by literature curation

Genes (8):
- BLOC1S2 (biogenesis of lysosomal organelles complex 1 subunit 2)
- BNIP3 (BCL2 interacting protein 3)
- BNIP3L (BCL2 interacting protein 3 like)
- MOAP1 (modulator of apoptosis 1)
- RHOT1 (ras homolog family member T1)
- RHOT2 (ras homolog family member T2)
- RTL10 (retrotransposon Gag like 10)
- VDAC2 (voltage dependent anion channel 2)

Gene set: mitochondrial outer membrane permeabilization
The process by which the mitochondrial outer membrane becomes permeable to the passing of proteins and other molecules from the intermembrane space to the cytosol as part of the apoptotic signaling pathway. (Gene Ontology, GO_0097345)
Link: http://amigo.geneontology.org/amigo/term/GO_0097345
